Compound: norethynodrel
Species: Homo sapiens
Database: DSigDB
Evidence: approved drug, PubChem bioassay activity

Targets (7):
- AR (androgen receptor): Ratio Potency (uM) 0.0036225 uM; Potency 0.0041 uM; Potency 0.016 uM; Ratio Potency (uM) 0.0619929 uM
- CASP1 (caspase 1)
- ESR1 (estrogen receptor 1): Potency 0.0025 uM; Potency 0.0081 uM; Ratio Potency (uM) 0.0133413 uM
- NLRP1 (NLR family pyrin domain containing 1)
- NR3C1 (nuclear receptor subfamily 3 group C member 1): Potency 5.1169 uM
- PGR (progesterone receptor)
- TDP1 (tyrosyl-DNA phosphodiesterase 1): Potency 7.1767 uM
